# syndromic intellectual disability

Organism: Homo sapiens
Source: GenCC gene-disease validity submissions

Genes (65):
- KMT2E (lysine methyltransferase 2E (inactive)): supportive (autosomal dominant, Orphanet) PMID:31079897
- ZMIZ1 (zinc finger MIZ-type containing 1): supportive (autosomal dominant, Orphanet) PMID:30639322
- CHD4 (chromodomain helicase DNA binding protein 4): definitive (autosomal dominant, ClinGen) PMID:27616479 PMID:29795351
- NBEA (neurobeachin): strong (autosomal dominant, Illumina) PMID:11102458 PMID:23277425
- HNRNPH1 (heterogeneous nuclear ribonucleoprotein H1): definitive (autosomal dominant, ClinGen) PMID:17643375 PMID:23934111
- BPTF (bromodomain PHD finger transcription factor): definitive (autosomal dominant, ClinGen) PMID:28942966 PMID:33522091; strong (autosomal dominant, Illumina) PMID:18974875 PMID:28942966
- HUWE1 (HECT, UBA and WWE domain containing E3 ubiquitin protein ligase 1): supportive (autosomal dominant, Orphanet) PMID:29180823
- KMT2C (lysine methyltransferase 2C): definitive (autosomal dominant, ClinGen) PMID:22726846 PMID:29069077
- TRIO (trio Rho guanine nucleotide exchange factor): definitive (autosomal dominant, ClinGen) PMID:11146652 PMID:11595749; definitive (autosomal dominant, Illumina)
- CTCF (CCCTC-binding factor): definitive (autosomal dominant, ClinGen) PMID:22854024 PMID:23746550
- MED23 (mediator complex subunit 23): moderate (autosomal recessive, ClinGen) PMID:21868677 PMID:25845469
- MED13L (mediator complex subunit 13L): definitive (autosomal dominant, ClinGen) PMID:23322298 PMID:24781760
- BRD4 (bromodomain containing 4): definitive (autosomal dominant, ClinGen) PMID:11997514 PMID:21555454
- FBXW11 (F-box and WD repeat domain containing 11): supportive (autosomal dominant, Orphanet) PMID:31402090
- CDK13 (cyclin dependent kinase 13): definitive (autosomal dominant, ClinGen) PMID:27479907 PMID:28807008
- PIGL (phosphatidylinositol glycan anchor biosynthesis class L): definitive (autosomal recessive, ClinGen) PMID:10085243 PMID:22444671
- PUF60 (poly(U) binding splicing factor 60): definitive (autosomal dominant, ClinGen) PMID:24140112 PMID:27479843
- ACTL6B (actin like 6B): supportive (autosomal dominant, Orphanet) PMID:31031012
- CRADD (CARD and death domain containing adaptor protein): definitive (autosomal recessive, ClinGen) PMID:22279524 PMID:27773430
- ASXL2 (ASXL transcriptional regulator 2): definitive (autosomal dominant, ClinGen) PMID:23736028 PMID:27693232
- TRAPPC4 (trafficking protein particle complex subunit 4): supportive (autosomal dominant, Orphanet) PMID:30690204
- SIN3B (SIN3 transcription regulator family member B): limited (autosomal dominant, G2P) PMID:33811806
- NSUN2 (NOP2/Sun RNA methyltransferase 2): definitive (autosomal recessive, ClinGen) PMID:22144916 PMID:22541559
- SVBP (small vasohibin binding protein): supportive (autosomal dominant, Orphanet) PMID:30607023
- DPYSL5 (dihydropyrimidinase like 5): supportive (autosomal dominant, Orphanet) PMID:33894126
- MED13 (mediator complex subunit 13): supportive (autosomal dominant, Orphanet) PMID:29740699
- ACTL6A (actin like 6A): moderate (autosomal dominant, Illumina) PMID:28649782 PMID:31994175; supportive (autosomal dominant, Orphanet) PMID:29728705
- RLIM (ring finger protein, LIM domain interacting): supportive (autosomal dominant, Orphanet) PMID:25644381 PMID:29728705
- CCDC32 (coiled-coil domain containing 32): supportive (autosomal dominant, Orphanet) PMID:32307552
- RAC1 (Rac family small GTPase 1): definitive (autosomal dominant, ClinGen) PMID:28886345 PMID:32109419
- KDM3B (lysine demethylase 3B): definitive (autosomal dominant, ClinGen) PMID:22615488 PMID:28135719
- ASXL3 (ASXL transcriptional regulator 3): definitive (autosomal dominant, ClinGen) PMID:23383720 PMID:23736028
- TRMT1 (tRNA methyltransferase 1): supportive (autosomal dominant, Orphanet) PMID:30289604
- PSMD12 (proteasome 26S subunit, non-ATPase 12): supportive (autosomal dominant, Orphanet) PMID:28132691 PMID:30421579
- TAOK1 (TAO kinase 1): definitive (autosomal dominant, ClinGen) PMID:14517247 PMID:26996505
- OTUD6B (OTU deubiquitinase 6B): definitive (autosomal recessive, ClinGen) PMID:28343629 PMID:30364145
- TCF20 (transcription factor 20): supportive (autosomal dominant, Orphanet) PMID:30909959
- KIF1A (kinesin family member 1A): definitive (autosomal dominant, ClinGen) PMID:9548721 PMID:22365548
- BCORL1 (BCL6 corepressor like 1): supportive (autosomal dominant, Orphanet) PMID:30941876
- NTNG2 (netrin G2): supportive (autosomal dominant, Orphanet) PMID:31668703
- NAA15 (N-alpha-acetyltransferase 15, NatA auxiliary subunit): definitive (autosomal dominant, ClinGen) PMID:28191889 PMID:29656860
- NTNG1 (netrin G1): supportive (autosomal dominant, Orphanet) PMID:31668703
- HOXA1 (homeobox A1): definitive (autosomal recessive, ClinGen) PMID:1673098 PMID:1680563; strong (autosomal recessive, PanelApp Australia) PMID:16155570 PMID:18412118
- WDFY3 (WD repeat and FYVE domain containing 3): definitive (autosomal dominant, ClinGen) PMID:12598614 PMID:25198012; supportive (autosomal dominant, Orphanet) PMID:31327001
- TANC2 (tetratricopeptide repeat, ankyrin repeat and coiled-coil containing 2): supportive (autosomal dominant, Orphanet) PMID:31616000
- CSNK2A1 (casein kinase 2 alpha 1): definitive (autosomal dominant, ClinGen) PMID:10671540 PMID:17954558
- KDM6B (lysine demethylase 6B): definitive (autosomal dominant, ClinGen) PMID:25363768 PMID:28263302; limited (autosomal recessive, ClinGen) PMID:21937992 PMID:26077850
- TNRC6B (trinucleotide repeat containing adaptor 6B): supportive (autosomal dominant, Orphanet) PMID:32152250
- BOD1 (biorientation of chromosomes in cell division 1): limited (autosomal recessive, Franklin by Genoox) PMID:32578875
- AUTS2 (activator of transcription and developmental regulator AUTS2): definitive (autosomal dominant, ClinGen) PMID:23332918 PMID:25205402
- SOBP (sine oculis binding protein homolog): limited (autosomal recessive, ClinGen) PMID:21035105
- JARID2 (jumonji and AT-rich interaction domain containing 2): supportive (autosomal dominant, Orphanet) PMID:33077894
- KDM4B (lysine demethylase 4B): supportive (autosomal dominant, Orphanet) PMID:33232677
- MADD (MAP kinase activating death domain): supportive (autosomal dominant, Orphanet) PMID:32761064
- PUS7 (pseudouridine synthase 7): supportive (autosomal dominant, Orphanet) PMID:30778726
- H1-4 (H1.4 linker histone, cluster member): definitive (autosomal dominant, ClinGen) PMID:28475857 PMID:29383847
- NAA20 (N-alpha-acetyltransferase 20, NatB catalytic subunit): moderate (autosomal recessive, ClinGen) PMID:22814378 PMID:34230638
- EIF3F (eukaryotic translation initiation factor 3 subunit F): definitive (autosomal recessive, ClinGen) PMID:30409806 PMID:33736665
- NSD2 (nuclear receptor binding SET domain protein 2): definitive (autosomal dominant, ClinGen) PMID:25363760 PMID:29760529
- MEIS2 (Meis homeobox 2): definitive (autosomal dominant, ClinGen) PMID:22981225 PMID:23559552
- DOCK3 (dedicator of cytokinesis 3): supportive (autosomal dominant, Orphanet) PMID:30976111
- HNRNPR (heterogeneous nuclear ribonucleoprotein R): definitive (autosomal dominant, ClinGen) PMID:26795593 PMID:31079900
- PPM1D (protein phosphatase, Mg2+/Mn2+ dependent 1D): definitive (autosomal dominant, ClinGen) PMID:28343630 PMID:29758292
- KAT6A (lysine acetyltransferase 6A): definitive (autosomal dominant, ClinGen) PMID:19922872 PMID:22921202
- DDX6 (DEAD-box helicase 6): supportive (autosomal dominant, Orphanet) PMID:31422817

Shown not to apply (1):
- ZMYM3 (zinc finger MYM-type containing 3): no known disease relationship (x-linked, Illumina) PMID:10662551 PMID:24721225

Identifier: MONDO:0000508
